# miR-127-3p

Organism: Homo sapiens
Source: TargetScan Human 7.2
Method: predicted from conserved seed matches in 3' UTRs; 8mer sites are usually the strongest, then 7mer-m8 and 7mer-A1

Predicted targets whose best site is 7mer-a1 (5):
- ATP2B2 (ATPase plasma membrane Ca2+ transporting 2)
- ETNK2 (ethanolamine kinase 2)
- GINS4 (GINS complex subunit 4)
- ISCA2 (iron-sulfur cluster assembly 2)
- RAB37 (RAB37, member RAS oncogene family)

Predicted targets whose best site is 7mer-m8 (11):
BCAS3, CYB561D1, CYB5D1, FMNL3, ITGA6, KLHL14, LAS1L, RIMS4, SEPTIN7, WNT7A, ZC3H4

Predicted targets whose best site is 8mer (9):
MAPK4, EPOP, MEGF8, MTSS2, KMT5A, PSMB5, SGSM2, DLK1, KIF3B
